Organism: Homo sapiens
Source: MSigDB 2026.2.Hs, Human Phenotype Ontology

Members (20):
ADAMTS17, ALMS1, ATOH7, CABP4, CYP1B1, FAS, FOXC1, FOXE3, HLA-DRB1, HMX1, KCNJ13, LARGE1, LCA5, LRAT, MIR204, OTX2, PRPH2, PTPN22, RPE65, SPATA7

Set: HP_POSTERIOR_SYNECHIAE_OF_THE_ANTERIOR_CHAMBER
Posterior synechiae of the anterior chamber. Adhesions between the iris and the lens. [HPO_CONTRIBUTOR:DDD_ncarter]
Exact source: HP:0011484
